Relations of Homo sapiens ENOX2 in curated interaction databases, through Pathway Commons

ENOX2 interacts with BMI1 (BioGRID) [PMID 24457600]; CDC37 (BioGRID) [PMID 32296183]; CIB3 (IntAct/BioGRID) [PMID 25416956, 32296183]; E2F3 (IntAct) [PMID 22157815]; ENOX1 (IntAct/BioGRID/HPRD) [PMID 16189514, 25416956, 32296183]; GORASP2 (BioGRID) [PMID 32296183]; LNX1 (BioGRID) [PMID 32296183]; MAGEA11 (IntAct/BioGRID/HPRD) [PMID 16189514, 25416956, 32296183]; MAGEA3 (BioGRID) [PMID 32296183]; MLLT6 (IntAct/BioGRID) [PMID 25416956]; NDOR1 (BioGRID) [PMID 32296183]; NTAQ1 (BioGRID) [PMID 32296183]; NXF1 (BioGRID) [PMID 22658674]; POP5 (BioGRID) [PMID 33961781]; RNF135 (BioGRID) [PMID 32296183]; RPP25L (BioGRID) [PMID 33961781]; RPP30 (BioGRID) [PMID 33961781]; SHMT2 (BioGRID) [PMID 22658674]; SNRPA (IntAct/BioGRID) [PMID 25416956, 32296183]; SOX2 (IntAct/BioGRID) [PMID 23667531]; SRPK2 (IntAct/BioGRID) [PMID 23602568]; SRSF4 (BioGRID) [PMID 33961781]; SRSF5 (BioGRID) [PMID 33961781]; STAMBPL1 (BioGRID) [PMID 32296183]; TFIP11 (BioGRID) [PMID 32296183].
ENOX2 interacts with TNIP2 (BioGRID) [PMID 27609421]; TRAF5 (IntAct/BioGRID) [PMID 25416956]; TUBB4B (IntAct/BioGRID) [PMID 21988832]; VCL (BioGRID) [PMID 32296183]; VIRMA (BioGRID) [PMID 29507755]; ZFP2 (BioGRID) [PMID 32296183].